# GO0045727 positive regulation of translation

Organism: Mus musculus
Source: miEAA, miRWalk GO mature

microRNAs (23):
mmu-let-7a-5p, mmu-let-7b-5p, mmu-let-7c-5p, mmu-mir-100, mmu-miR-122-5p, mmu-miR-125b-5p, mmu-mir-132, mmu-miR-132-3p, mmu-miR-136-5p, mmu-miR-142a-3p, mmu-miR-149-5p, mmu-miR-15a-5p, mmu-miR-17-5p, mmu-miR-223-3p, mmu-miR-26a-5p, mmu-miR-30e-5p, mmu-miR-31-5p, mmu-miR-340-5p, mmu-miR-34b-5p, mmu-miR-362-5p, mmu-miR-758-3p, mmu-miR-7b-5p, mmu-miR-9-5p
